Set: cyp7b1
Species: Homo sapiens
Database: Harmonizome dataset GeneRIF Biological Term Annotations
Description: cytochrome P450, family 7, subfamily B, polypeptide 1. This gene encodes a member of the cytochrome P450 superfamily of enzymes. The cytochrome P450 proteins are monooxygenases which catalyze many reactions involved in drug metabolism and synthesis of cholesterol, steroids and other lipids. This endoplasmic reticulum membrane protein catalyzes the first reaction in the cholesterol catabolic pathway of extrahepatic tissues, which converts cholesterol to bile acids. This enzyme likely plays a minor role in total bile acid synthesis, but may also be involved in the development of atherosclerosis, neurosteroid metabolism and sex hormone synthesis. [provided by RefSeq, Jul 2008] (NCBI Entrez Gene Database, 9420)
Set type: biological term
Association: gene-biological term associations from literature-supported statements describing functions of genes
Measurement: association by literature curation

Genes (2):
HSD11B1, CYP7B1
